Organism: Candida albicans SC5314
Source: Candida Genome Database phenotype annotations

Genes whose perturbation gives this phenotype (1):
- IRE1 (bifunctional endoribonuclease/protein kinase): reduction of function, heterozygous diploid, classical genetics, iron-limiting medium PMID:33403715

Phenotype: resistance to chemicals: decreased (4,7-diphenyl-1,10-phenanthroline 4',4''-disulfonate)
Parent terms: is a resistance to chemicals: decreased
